autosomal recessive spinocerebellar ataxia 20
Homo sapiens, Rat Genome Database disease ontology annotations

An autosomal recessive cerebellar ataxia that is characterized by severely delayed psychomotor development with poor or absent speech, wide-based or absent gait, coarse facies, and cerebellar atrophy and that has material basis in homozygous mutation in the SNX14 gene on chromosome 6q14.

Identifier: DOID:0080066
Synonyms: SCAR20
Parent terms: is a autosomal recessive cerebellar ataxia
Evidence codes: IAGP association of genotype and phenotype

Genes annotated directly (2):
- MT-CYB (mitochondrially encoded cytochrome b): IAGP from ClinVar
- SNX14 (sorting nexin 14): IAGP from ClinVar; IAGP from OMIM; IAGP from ClinVar PMID:25439728; 3 more
